Organism: Xenopus laevis
Source: Gene Ontology annotations
Aspect: biological process
Evidence codes: ISS sequence or structural similarity

Genes annotated directly (2):
- fmr1.L (fragile X messenger ribonucleoprotein 1 L homeolog): acts upstream of or within, ISS
- fmr1.S (fragile X messenger ribonucleoprotein 1 S homeolog): acts upstream of or within, ISS

Further genes annotated to more specific terms (2):
efna1.S, llph.S

GO term: regulation of dendritic spine development
Any process that modulates the rate, frequency, or extent of dendritic spine development, the process whose specific outcome is the progression of the dendritic spine over time, from its formation to the mature structure.
Identifier: GO:0060998
Parent terms: is a regulation of developmental process
Regulates: regulates dendritic spine development
Child terms with annotated genes: positive regulation of dendritic spine development (3); negative regulation of dendritic spine development (1)
